Set: repressing
Species: Homo sapiens
Database: Harmonizome dataset GeneRIF Biological Term Annotations
Set type: biological term
Association: gene-biological term associations from literature-supported statements describing functions of genes
Measurement: association by literature curation

Genes (223):
ACVR2A, AFP, AKT1, AKT2, AMOTL1, AR, ASCL1, ATRX, BAG6, BAK1, BANP, BCL2L1, BMI1, CAND1, CCND1, CCNE1, CD274, CDC6, CDH1, CDKN1A, CDKN2A, CEBPB, CGA, CHEK1, CHUK,
CREB1, CTNNB1, CXCL8, CXCR4, CYBB, CYP19A1, DDX20, DKK1, DNMT1, DUSP1, E2F1, E2F8, ELANE, ELAVL1, ELF5, EOMES, ERBB2, ESR1, EVX1, EZH2, FBXO32, FOS, FOXA1, FOXO1, FOXP1,
FUBP1, GCM1, GDF2, GFI1B, GGT1, GNAS, GSK3A, GSK3B, GSTP1, HBB, HBG1, HBZ, HDAC2, HDAC6, HES1, HESX1, HEY1, HHEX, HIC2, HIF1A, HMOX1, HOXA9, HOXB9, HOXC9, HTR1A,
IGF1, IL6R, ILK, INHBA, IRF1, KL, KLF1, KLF15, KLF17, KLF2, KLF6, KRAS, LEF1, LTF, MAML1, MAP2K1, MAP3K20, MAPK14, MAPK7, MAT2A, MCL1, MDM2, MECP2, MEIS1, MIR101-1,
MIR106A, MIR124-1, MIR124-2, MIR124-3, MIR125A, MIR125B1, MIR126, MIR130A, MIR132, MIR133A1, MIR135A1, MIR145, MIR149, MIR155, MIR17, MIR17HG, MIR181A1, MIR181A2, MIR181B1, MIR182, MIR184, MIR195, MIR19A, MIR200C, MIR203A,
MIR21, MIR210, MIR22, MIR24-1, MIR301A, MIR31, MIR362, MIR363, MIR449A, MIR764, MIR96, MMP13, MSC, MTA1, MYB, MYC, MYCN, NCOR1, NEDD9, NEWENTRY, NFE2L2, NFYC, NOTCH1, NR3C2, NR4A2,
NSD2, NUCB2, NUP98, PAX3, PAX5, PAX6, PCGF2, PGR, PIAS4, PIK3CG, PLD1, PLD2, PPARG, PTEN, PTGS2, PTK2, PYHIN1, RAD51, RARB, RASA1, RB1, RELA, RELB, REV1, RFX1,
RFX5, RIPK1, RLN2, RUNX1, SERPINB5, SETD2, SETMAR, SIRT1, SKIL, SLC25A4, SMAD7, SMN1, SNAI1, SNAI2, SOCS1, SOCS3, SOCS6, SP1, SPN, SRC, SSRP1, STUB1, TAL1, TCF7L2, TENM2,
TERT, TFAP2C, TGFB1, TP53, TP63, TP73, TWIST1, TXNIP, UTRN, VSX1, VSX2, WNT3, WNT3A, WNT4, WWTR1, YEATS4, YY1, ZBTB16, ZBTB18, ZEB1, ZEB2, ZFP36, ZNF426
